# Holt-Oram syndrome ORPHA:392

Organism: Homo sapiens
Source: Enrichr library Orphanet Augmented 2021
Set type: genes associated with a disease
Resource: http://www.orphadata.org/

Genes (101):
ELN, COL3A1, COL6A3, FAP, HSPB7, SSC5D, BGN, EDNRA, CCDC80, LRRC15, MYOCD, LUM, MEDAG, LMOD1, SOD3, RBMS3, CALHM5, CHRM2, HAND2, FBN1, FAM162B, LAMA2, MYOZ2, ADAMTS2, ANGPTL2,
CCN4, RUNX1T1, PCDH18, LDB2, FBLN2, MXRA5, PTPRQ, ACTA2, MYH6, NEXN, FMOD, NID2, PTGIS, HSPB2, FGF7, ISLR, PAMR1, CNN1, OLFML3, ADAMTSL1, JCAD, HSPB6, MMP2, CACNA1C, WNT2,
DPT, IGFBP5, MRGPRF, ITGA11, PRRX1, CD248, LAMA4, HSPB3, SLIT3, ADAMTS12, TPM1, COL16A1, PODN, ADGRL4, PDZRN3, DCN, SVEP1, TCF21, SYNPO2, MEOX2, DDR2, OSR1, MASP1, FNDC1, PDGFRA,
CXCL12, ADAMTS5, COL15A1, MFAP4, COL1A1, CRYAB, FBXL7, COL1A2, PDGFRB, CDH11, SGCD, THBS2, MYL3, BMPER, ACTC1, POSTN, SGCG, ADAM33, CPXM2, NTF3, HMCN1, TBX5, FAM180A, SULF1, PRKG1,
FIBIN
